Therapeutic Target Database, successful target

Drugs by highest clinical status
Approved: Tetrahydrofolic acid (binder); Folic Acid (binder)

Function: Binds to folate and reduced folic acid derivatives and mediates delivery of 5-methyltetrahydrofolate to the interior of cells. Isoform short does not bind folate.
Class: Folate receptor
Synonyms: FR; FOLR
Target: Folate receptor (FOLR)
